5-amino-6-(5-phosphoribosylamino)uracil reductase activity
Escherichia coli K-12, Gene Ontology annotations

Catalysis of the reaction: 5-amino-6-(5-phosphoribitylamino)uracil + NADP+ = 5-amino-6-(5-phosphoribosylamino)uracil + H+ + NADPH.

Identifier: GO:0008703
Synonyms: 5-amino-6-(5'-phosphoribosylamino)uracil reductase activity
Parent terms: is a oxidoreductase activity, acting on the CH-OH group of donors, NAD or NADP as acceptor
Aspect: molecular function
Evidence codes: IDA direct assay; IEA electronic annotation

Genes annotated directly (1):
- ribD (fused diaminohydroxyphosphoribosylaminopyrimidine deaminase/5-amino-6-(5-phosphoribosylamino)uracil reductase): enables, IDA PMID:18500821; IDA PMID:9068650; IEA
